regulation of extrinsic apoptotic signaling pathway via death domain receptors
Rattus norvegicus, Gene Ontology annotations

Any process that modulates the frequency, rate or extent of extrinsic apoptotic signaling pathway via death domain receptors.

Identifier: GO:1902041
Parent terms: is a regulation of extrinsic apoptotic signaling pathway
Regulates: regulates extrinsic apoptotic signaling pathway via death domain receptors
Child terms with annotated genes: negative regulation of extrinsic apoptotic signaling pathway via death domain receptors (35); positive regulation of extrinsic apoptotic signaling pathway via death domain receptors (14); regulation of TRAIL-activated apoptotic signaling pathway (4)
Aspect: biological process
Evidence codes: IEA electronic annotation; ISO sequence orthology; ISS sequence or structural similarity

Genes annotated directly (6):
- Madd (MAP-kinase activating death domain): involved in, ISS; ISO
- Fem1b (fem-1 homolog B): involved in, IEA; ISO
- Tmc8 (transmembrane channel-like 8): involved in, IEA; ISO
- Sp100 (SP100 nuclear body protein): involved in, ISO
- Lgals3 (galectin 3): involved in, ISO
- Stx4 (syntaxin 4): involved in, ISO

Further genes annotated to more specific terms (48):
- Pmaip1 (phorbol-12-myristate-13-acetate-induced protein 1)
- Gpx1 (glutathione peroxidase 1)
- Stk4 (serine/threonine kinase 4)
- Dapk1 (death associated protein kinase 1)
- Zswim2 (zinc finger, SWIM-type containing 2)
- Hgf (hepatocyte growth factor)
- Sfrp1 (secreted frizzled-related protein 1)
- Bmpr1b (bone morphogenetic protein receptor type 1B)
- Bcl2l1 (Bcl2-like 1)
- Fgb (fibrinogen beta chain)
- Fga (fibrinogen alpha chain)
- Stk3 (serine/threonine kinase 3)
- Psen2 (presenilin 2)
- Brca1 (BRCA1, DNA repair associated)
- Fgg (fibrinogen gamma chain)
- Mir221 (microRNA 221)
- Rnf34 (ring finger protein 34)
- Trps1 (transcriptional repressor GATA binding 1)
- Mal (mal, T-cell differentiation protein)
- Tnfrsf22 (tumor necrosis factor receptor superfamily, member 22)
- Pea15 (proliferation and apoptosis adaptor protein 15)
- Park7 (Parkinsonism associated deglycase)
- Mir222 (microRNA 222)
- Serpine1 (serpin family E member 1)
- Thbs1 (thrombospondin 1)
- Tnfaip3 (TNF alpha induced protein 3)
- Cflar (CASP8 and FADD-like apoptosis regulator)
- Grina (glutamate ionotropic receptor NMDA type subunit associated protein 1)
- Gsk3b (glycogen synthase kinase 3 beta)
- Nol3 (nucleolar protein 3)
- Faim (Fas apoptotic inhibitory molecule)
- Atf3 (activating transcription factor 3)
- Ddx3x (DEAD-box helicase 3, X-linked)
- Arhgef2 (Rho/Rac guanine nucleotide exchange factor 2)
- Hmox1 (heme oxygenase 1)
- Icam1 (intercellular adhesion molecule 1)
- Faf1 (Fas associated factor 1)
- Hmgb2 (high mobility group box 2)
- Tmbim1 (transmembrane BAX inhibitor motif containing 1)
- Ybx3 (Y box binding protein 3)
- Faim2 (Fas apoptotic inhibitory molecule 2)
- Rffl (ring finger and FYVE-like domain containing E3 ubiquitin protein ligase)
- Hmgb2l2 (high mobility group box 2 like 2)
- Hmgb2l1 (high mobility group box 2-like 1)
- Skil (SKI-like proto-oncogene)
- Itprip (inositol 1,4,5-trisphosphate receptor interacting protein)
- Sfrp2 (secreted frizzled-related protein 2)
- Raf1 (Raf-1 proto-oncogene, serine/threonine kinase)
